GO term: Ddb1-Ckn1 complex
Species: Aspergillus nidulans FGSC A4
Database: Gene Ontology annotations
Description: A heterodimeric nucleotide-excision repair complex that is involved in transcription-coupled repair. The subunits are known as Ddb1 and Ckn1 in S. pombe; Ddb1 contains a motif called the DDB-box that interacts with adaptor proteins for DDB1/cullin 4 ubiquitin ligases.
Identifier: GO:0070912
Parent terms: is a nucleotide-excision repair complex
Aspect: cellular component
Evidence codes: IBA biological aspect of ancestor

Genes annotated directly (1):
- ANIA_05235 (WD repeat protein): part of, IBA
